TTC-549
Homo sapiens, Enrichr library DepMap WG CRISPR Screens Broad CellLines 2019

Set type: genes whose CRISPR knockout reduces the fitness of a cancer cell line
Resource: https://depmap.org/

Genes (402):
SNRPB2, ATXN10, RC3H1, PMM2, TRPV2, ACTR3, TANK, CCDC137, WDR48, ZNF629, WDR54, CR1L, ZNF622, DROSHA, NDUFB3, ERCC6L2, NSRP1, DTD2, CHLSN, CDV3, MCM10, SMUG1, ASPM, GALNT2, ARL8B,
SUGP2, RBX1, LCE1E, AUNIP, MOB2, TBC1D3F, KRT17, CDCA3, ARPC5, NPRL2, VPS45, SLC25A22, C6orf15, ELMO2, PDE1C, TMEM230, LMTK1, STT3A, PAQR6, TRIM46, GGN, COX10, MEX3A, ADAR, PSPC1,
ESPN, CCP110, TRAF2, TM2D2, XRCC4, PTRHD1, UQCC4, YJEFN3, MDM2, TNS3, ESCO2, VDAC1, RNF146, LRRC57, TMEM208, PFDN4, GPHRA, FBXW9, RAB10, SLC35G6, PNISR, BOLA2, SCGB1D1, TMEM127, BECN1,
PKLR, JAK3, CHTF18, DDX39B, C16orf86, TSACC, CS, RPL35A, COXFA4, CSDE1, CD2BP2, CRAMP1, ITPK1, RPUSD3, TEAD4, CLPS, RAB5C, ARMC6, SPRING1, SLMAP, SUCO, CDC25B, PRUNE1, TTF1, CEP152,
SLC38A2, IPPK, EPC2, SLX9, MXRA7, UCN, WASHC5, IPO5, SEPHS1, PRP4K, PABIR1, RAMAC, BTBD17, UXS1, REC8, TUB, AZIN1, PDCL, RAB7A, COPS9, FAM89B, FPGS, PEX10, CTAGE9, IRS1,
GTF2I, SLC9D1, CUL7, TUFM, DMKN, CHRNG, FOXRED1, LAMTOR1, PARN, KNTC1, LENG1, UBE2O, UPF3A, UBIAD1, GPX8, SBK1, LRRC32, FBXO36, USP6, HK2, AHCYL1, LCN10, GART, ZC3H4, HIPK1,
IFT22, OVGP1, PUM3, RIF1, CENPP, C3orf38, MICOS13, COP1, XRCC1, BRAT1, PGRMC2, NABP2, PRKAR1A, HYDIN, PPME1, KLHDC3, KIF20A, TRMT6, SENP1, MAPRE1, EED, TLCD3B, PCNX3, YIPF2, CSNK2A3,
TUBD1, GNG13, ZNF695, GOLGA6L6, IRX3, UBE2J2, ACD, VPS54, SLC1A5, SZT2, TMED10, UMPS, CCSAP, CAND1, HCRTR1, VCPIP1, PCSK9, ATIC, SIVA1, GON4L, SPDYE1, PCM1, PDXK, NIPAL2, PCDHA4,
TP53I3, TUBA4A, LIMS1, MTR, CEP97, UBE2Q1, PLCD1, CCDC30, RFC1, FRAT2, OR2C3, TUBB4B, RHPN1, DAXX, PEF1, PFAS, IGF1R, ATP1B3, HNRNPA1L2, ZGRF1, CKAP2, BTAF1, SLC68A1, PTTG1, HNRNPCL1,
SEMA3F, MCPH1, FANCA, SAMD4A, MARCHF5, BRMS1, TMEM178A, THOP1, NR2C2, ZNF521, SPMIP3, H2BC3, CYFIP1, NXT1, TIPRL, MSRB1, MMP25, CABP4, AMD1, NOSIP, ARHGEF11, DNM3, OR6C6, SLC4A7, SLC39A10,
ANKRD11, PROCA1, RAD1, BET1, CEP55, ELOF1, TXNL1, PIK3CA, ASCL5, SMARCA4, EIF2AK4, RBM12, C5orf15, ADSS2, NUDT17, PRDX6, DPH5, SDF2L1, VPS8, TMEM121B, LLPH, NDUFA10, ZC3H11A, CCNF, COMMD8,
STEAP2, BCDIN3D, TBP, ZFR, CCDC82, TPM2, SMARCD1, UAP1, PCNT, ANKS6, MTHFD1, WBP1L, BRD8, SSB, BCCIP, UBE2Q2P16, MON2, MLX, TRIP12, ACHE, ARHGAP9, AQP10, RBM33, ILK, TVP23C,
UBE2C, PALB2, QRICH1, ETV3, PPP2R2A, ATP6V0D1, CPAP, CTDNEP1, C1orf105, SULT2B1, CCDC144NL, USP17L5, TRMT10C, EIF3J, CHTOP, KRTCAP2, LCMT1, MYL9, MPI, MIIP, ACOT12, TIGD1, DPM3, RBSN, RBM34,
PRR22, ELOVL1, CCDC144A, BTF3, BRAP, RAD23B, TEF, FKBP8, DIAPH3, CHRND, OXA1L, WRAP73, PPIAL4D, BLTP2, PRODH2, DNMT1, C11orf68, PDCD6IP, TOM1L1, GORASP1, ENSA, TOMM70, ITGAV, SPNS1, FOXD3,
KRTAP19-3, CEP68, H4C4, XYLT2, WDR88, NFYA, OVOL2, KCNK4, CDK4, KIF18B, SPMIP6, NDUFS8, TSC1, SLC31A1, TGFBRAP1, SLC25A28, SDHAF1, PXN, SP2, PEX26, TMX1, GPX2, PRPF39, H2BC15, UQCC1,
P2RY12, GEMIN2, CPE, ACSL3, PTDSS1, DCAF5, ZFP36L1, PDCL3, FLII, GOLGA6D, OR2A4, VPS16, ZC3H7A, FBN3, MPZL1, INTS12, DCPS, TRIM49C, LTBP2, TAF4, ZNF24, GABPB2, ATP5F1A, PDZK1IP1, TMOD4,
GLIPR1L1, ZNF133
